Organism: Schizosaccharomyces pombe
Source: Gene Ontology annotations
Aspect: cellular component
Evidence codes: IC inferred by curator; IEA electronic annotation; ISO sequence orthology

Genes annotated directly (5):
- coq3 (hexaprenyldihydroxybenzoate methyltransferase Coq3): is active in, IC | located in, IEA
- coq4 (ubiquinone biosynthesis protein Coq4): is active in, IC | located in, IEA
- coq5 (C-methytransferase): located in, IEA
- coq6 (monooxygenase Coq6): is active in, IC | located in, IEA
- coq7 (ubiquinone biosynthesis protein Coq7): located in, IEA

Genes annotated directly: is active in, ISO (5):
cmc1, cyc2, tam41, ups1, ups2

Further genes annotated to more specific terms (3):
- ppr4 (translation regulator Ppr4)
- pet117 (Pet117 cytochrome c oxidase assemby protein)
- coq8 (protein kinase COQ8)

GO term: extrinsic component of mitochondrial inner membrane
The component of mitochondrial inner membrane consisting of gene products and protein complexes that are loosely bound to one of its surfaces, but not integrated into the hydrophobic region.
Identifier: GO:0031314
Parent terms: is a extrinsic component of organelle membrane; part of mitochondrial inner membrane
Child terms with annotated genes: extrinsic component of matrix side of mitochondrial inner membrane (4)
